Organism: Mus musculus
Source: Enrichr library Allen Brain Atlas
Set type: genes expressed above or below the brain average in a brain structure
Resource: http://www.brain-map.org/

Up-regulated or higher (391):
Abat, Abcc2, Dcc, Abhd10, Abhd8, Acy3, Adam29, ADH1C, Adipor2, Aknad1, Aldh5a1, Alg2, Allc, Ampd3, Amtn, Ankrd24, Ankrd34b, Ankrd55, Ankrd6, Anln, Antkmt, Arhgap12, Arhgap6, Arhgef12, Arhgef15,
Arid1b, Arl2, Asb1, Ascc1, Asf1a, Asl, Atcay, Atp2c1, Atp8b1, Auh, Bbs4, Bbx, C14ORF166, C19ORF44, C1qb, C9ORF85, Ca13, Camp, Capza3, Carmil3, Ccdc120, Ccdc61, Ccl28, Ccndbp1, Cct7,
Cd83, Cdh22, Cdh5, Cdh8, Cdhr2, Cdhr4, Cds2, Cdt1, Cebpg, Cenpn, Cgref1, Chrna5, Chsy1, Ciao2a, Clcn5, Clcn7, Clec5a, Cntn4, Cog5, Col11a1, Colgalt1, Cops3, Corin, Crat, Crb1,
Crip3, Cryba2, Cstb, Gip, Daam2, Dcst1, Dctn4, Ddc, Ddt, Dennd1b, Dgkq, Dap3, Dll1, Dnajc12, Dnajc27, Dok2, Dop1a, Dsc2, Dynlt2b, Dynlt4, Egflam, Elavl2, Elovl1, Elovl5, Elovl6,
Emx2, En1, Eogt, Esr2, Etfb, Fam124b, Fam184a, Fam76b, Fan1, Fbln7, Fdft1, Fgd5, Fgf5, Fndc5, Fndc8, Fryl, Gabra1, Gad1, Gad2, Galm, Galntl5, Gata5, Get1, Gfral, Gimap4,
Gins1, Gjd4, Glb1l, Gp1bb, Gp2, Gpat3, Gpc3, Gpr141, Gpr142, Gpr37, Gsto1, Gucy2c, Gucy2f, Hapln2, Haus4, Hdac6, Hlx, Hoxb8, Hpf1, Hsd17b12, Hspa12b, Htr1a, Htr2a, Icmt, Ifit1,
Ift70b, Ift88, Il27ra, Insig1, Iqcf1, Isca2, Itgad, Kcnd3, Kcnh8, KIAA1715, Kif13b, Kif26a, Kif3a, Kifc3, Krt4, Krt84, Lamp3, Lax1, Lctl, Ldlr, Lhfpl3, Lhx5, Lipc, Lonp2, Lrat,
Lrfn3, Lrrc38, Lrrc47, Lyrm4, Mab21l1, Magee1, Bap1, Manba, Maob, Mapk15, Mark4, Mccc1, Mcrip1, Mgat4c, Mid2, Mif, Mkks, Mme, Mobp, Mrap2, Mrpl46, Mrps15, Ms4a13, Mtmr1, Mvd,
Myf6, Myom3, N4bp3, Nap1l2, Nap1l3, NAT6, Ncam1, Nenf, Nhlh2, Nkain3, Nmb, Nme5, Nmral1, Noc3l, Nol7, Nr1h4, Nrip3, Nsdhl, Nsfl1c, Nsun4, Ntrk1, Nubp2, Nudt22, Nup210, Nxph1,
Oat, Odf4, Omd, Oprd1, Optn, OR2T8, Or4d5, Or51i2, Osbpl9, Otp, P2ry13, Pafah1b3, Pax7, Pbx3, Pcdhb11, Pcsk4, Pdcd6, Pdgfrl, Pdilt, Pdlim2, Pdss1, Pdzrn4, Pemt, Pepd, Phb1,
PIH1D3, Pjvk, Pla1a, Plau, Pld4, Plekhg4, Plod2, Plscr5, Podxl2, Polr3k, Postn, Pou2af3, Ppp1r3d, Pptc7, Prkn, Prmt2, Prpf40b, Prr5l, Psme1, Ptbp2, Ptpn7, Tns1, Pygo1, Rab11a, Rac2,
Rassf8, Rbms3, Rbpms2, Rcan3, Rgs10, Rimklb, Rit2, Rln3, Rnf111, Rnf152, Rnf166, Rnf222, Rpe65, Rpgrip1l, Rps12, Rps17, Rragb, Rs1, Rsph14, S100a3, Sanbr, Sar1b, Satb1, Cd36, Sec24a,
Sema6a, Sergef, Serpinb7, Sfn, Sgpl1, Sh2d7, Skap2, Slc10a4, Slc17a8, Slc18a2, Slc22a3, Slc24a5, Slc25a10, Slc32a1, Slc36a1, Slc38a2, Slc39a11, Slc6a1, Slc6a11, Slc6a4, Snrnp35, Snrpd2, Snrpd3, Sntg2, Snx32,
Snx33, Snx6, Sox2, Spag4, Spg7, Srfbp1, Stard9, Steap4, Stx3, TAS2R41, TAS2R7, TAZ, Tff3, Tg, Tgds, Timm22, Timm8a1, Tm4sf20, Tm9sf4, Tmco1, Tmem117, Tmem126b, Tmem192, Tmem204, Tmem41b,
Tmprss5, Tnfsf13, Tnfsf8, Tom1l2, Tonsl, TPD52L3, Tph2, Tra2b, Trappc5, Trim36, Trim66, Tsc1, Tshr, Tshz2, Tspan12, Tspan4, Ttc12, Ttc34, Tuba1a, Tubb4a, Tubgcp3, Twist2, Tyrp1, Uaca, Ubl3,
Ubp1, Ucn, Ugdh, Unc5b, Usp54, Uts2, Vapb, Vat1l, Vwa5b1, Xbp1, Zbtb2, Zfc3h1, Zfp202, Zfpm2, ZNF454, Zscan29

Down-regulated or lower (375):
Cpxcr1, Fbxl20, Itprid1, Tbx6, Sh3bp2, Mcee, Ccdc33, Phtf1, Nppc, Wdr41, Gpx6, Derl2, Htra4, Faim, Prelid2, Or6f1, Grik4, Ugt2a3, Zc3h18, Rcn3, Grk1, Batf3, Mid1, Izumo1, Slc15a2,
Tmem202, Spp2, Sorcs2, Wdpcp, C10ORF82, C2, Coq8b, Ctsw, Ankrd2, Lyg2, Calml4, Lrrk2, Lrrc66, Apoa2, Met, Gnrh1, Get4, Mei4, Rbm12, Wdr27, Tmem164, Lcn10, UGT1A4, Bcdin3d, Spint1,
Podn, Serpinb9, Aif1l, Mageb5, Ror1, Cep152, Rpl37, Slc50a1, Sf3b3, Plec, Vmo1, Yipf7, Morn2, Ogg1, Gypc, Tob2, C2ORF47, Siglecl1, Glipr2, Tm9sf1, Fam89a, Ankdd1b, Rpl27, Fscn3, Eif4ebp2,
Tmem200a, Arhgap30, Tcl1, Mos, Dvl2, Alg9, Fndc7, Dctpp1, Lect2, Cpxm2, Pop1, Tcap, Lca5l, Guca2b, Pdzrn3, Cbx2, Hsd17b1, Fcrl1, Asb10, Tas2r146-ps1, Ocrl, Sypl2, Slc17a3, Tmt1b, Nlrc3,
Vegfc, Rab17, Asb9, Aplf, Ace2, Dnai2, Afp, Eif6, Spag8, Cd7, Riok2, Hycc1, Or52j3, Clca2, C1ORF53, Habp2, Erlec1, LOC728637, Pdzd8, Zfpl1, Ly6g6d, Serpina6, ZNF613, Prr5, Med26,
OR7C2, Cd93, APOBEC3B, Arhgef26, Stox1, Satl1, A1cf, Clhc1, Lipm, Pkd1l3, Lipk, Tas1r2, Ttc28, Ccdc182, Eef2kmt, Tktl2, Trpa1, Trim31, Rassf9, Slk, Add3, Taf4b, TAS2R10, Abca12, Fhad1,
Ddx51, Sost, Trim54, S100a13, Asrgl1, Cysltr2, Il31ra, Nudt13, Cpa1, Lcn8, Etv1, Gnrhr, Zhx3, Vgll1, S100a4, Tal2, Phtf2, Clrn1, Krt76, Ppp1r3a, Myo1f, Arg1, Polr1f, C11ORF96, Spin4,
Errfi1, Aqr, C19ORF40, Xylb, Parp9, Adam18, Krt7, LOC728763, Pdcd1lg2, Rsl24d1, Fbxo6, Mthfs, Mtx1, Bhlha15, Zpld1, Sertad1, Mob3c, Luc7l, Ssh1, Ninj2, Fbp1, P2ry1, Atp4b, Nadsyn1, Hormad2,
Nat8, Usp43, Haus7, Ccdc154, Tmem181a, Aloxe3, Tssk2, Cdk20, Plscr1, Mrps18c, Amacr, Ccdc157, Zfp14, Ska1, OR1I1, Obscn, Pros1, Tti2, Ddo, Krcc1, Zbtb10, FAM90A1, Hycc2, Npbwr1, Phf21a,
Tnfaip8, Med25, Cntf, Fbxl18, Tmem221, Tagln2, Tnni2, Il17rd, Kif2b, Crb2, F10, Lipi, Osmr, Ankrd22, Lsm1, Serinc4, Oxgr1, Sh2d4b, Hoxc10, Slc3a1, Ttll6, Cox7a1, Nhsl1, Cxcl17, Dmrt1,
Por, Nsmce4a, Reep6, Heyl, Gulp1, Ppp1r3g, Pdzk1, Dsc1, Actrt2, Fam20a, Cyb5d2, Col7a1, Tnfsf15, Sun5, Asb11, Ddx46, Fam110a, Thbs1, Cdca7, Lrrc2, Heca, Gsto2, Kif11, CALML5, Zbtb35,
Cenpm, Pfkfb1, Zcchc24, Ift54, Mccc2, Rfc4, Mfap2, Adamts13, Dpep1, Sh3d19, Or10a2, Naglu, Smo, Egln3, Rab3d, C8g, Kcnh6, Syngr4, Serpinb2, Drc5, Nck1, Slc39a8, Tia1, Sds, Xpa,
Rnf213, Morn5, Spata4, Gna15, Pkn2, Ephx3, ZNF14, Polr2h, ZNF334, Polr3e, Cib4, Ms4a3, Npl, Hpd, Scgb1a1, Apof, MAGEA11, Cryz, Usp1, Rfx2, Zfp467, Plek, Ccdc9, Lenep, Bicdl2,
Scamp2, Or6k2, Smyd5, Il1a, Pik3cg, Mak16, Trh, Dusp29, Klf8, Pebp4, Col23a1, Slc4a11, Cpn1, C3, Eya1, Sftpa1, Slc44a4, Fkbp14, Ptgr1, Riiad1, CYP3A7, Arfip1, Pdss2, Mettl4, Tmem37,
Cwc27, Hs3st3a1, Ppef2, Slc30a8, Clec4a2, Mkrn1, Unc5c, Cdc20, Calhm4, Map3k14, Sp6, Plekhf1, Plpp4, Trib1, Kcng3, Psmb8, Mtmr2, Nt5dc2, Slc33a2, Tbc1d10a, C15ORF43, Vma22, Clca1, Thap12, Ypel1

Gene set: Ventral tegmental nucleus
